# GO0005138 interleukin 6 receptor binding

Organism: Mus musculus
Source: miEAA, miRWalk GO mature

microRNAs (4):
mmu-miR-223-3p mmu-miR-142a-3p mmu-miR-17-5p mmu-miR-124-3p
